# MBD2 (methyl-CpG binding domain protein 2)

Organism: Homo sapiens
Source: ChEA3 tissue library, adipose
Content: genes co-expressed with the factor in samples of this tissue

Co-expressed genes (300):
SETD3, RBM17, WBP4, VTI1B, MTIF3, N4BP2L1, EIF4E3, SBDS, CYYR1, NSMCE4A, NDRG2, ITM2A, NPY5R, RNF130, ZBTB14, C1orf115, ZNF706, CRYAB, FLI1, EPHX2, MT-CO1, ENPP4, LDB2, HNMT, KAT2B,
REEP5, MYCT1, MT-ND1, LPAR6, GKAP1, ECSCR, SEC62, TMEM50B, TM4SF18, MT-ND2, ZNF204P, MYZAP, AIF1L, IGIP, CLIC2, DHRS12, AKAP7, GPR160, HMGB1, EMCN, PPP1R36, VPS29, CAT, TNFSF10, TSPAN12,
SLC66A3, NMNAT3, HHEX, MAOB, FRA10AC1, ARHGAP42, GLYAT, ALDH2, GIMAP5, MT-ND4, RP11-693N9.2, TMEM37, CDC16, BCAP29, ITGB1BP1, MT-CO3, FAM107B, MTUS1, PPP3CB, CALM1, M1AP, ECM2, FBXL5, PHF10, ADGRL4,
CREBL2, CSDE1, FEZ2, EMC2, GGTA1P, CLDND1, LMBRD1, NIPSNAP3B, CREG1, ITM2B, PDE9A, MARK1, OSGIN2, MGST1, MT-ND6, USP4, RHOQ, GPC3, PABIR2, PYGL, PALMD, TMEM254, GIMAP6, CCDC178, MT-CYB,
CIRSR, AIDA, MBIP, ARLN, CPNE2, DDHD2, GIMAP8, RABL3, RP4-635E18.9, CAV1, FOXO4, S1PR1, ING4, SNX5, SMARCE1, GNG11, GIMAP4, CRYGS, FHL1, ANKRD29, ARGLU1, SAP18, GIMAP7, PPP6C, NPY1R,
RALB, EIF5B, GNAI1, SELENOP, JAM2, LMO2, NUB1, TRA2A, APOL3, LYRM9, CNOT8, POLI, NOSTRIN, CALCOCO2, VAMP3, FBXW4, CHMP3, MEOX2, POLR3GL, LGALS8, CCDC82, PPCS, ANAPC16, DMTN, THOC1,
NEK3, IDNK, PTPRN2, TMEM150C, PCDHB4, BHMT2, PHF11, XPA, ARHGDIB, PARP6, SH3BGRL2, KL, YWHAB, MT-ATP6, TPRG1L, CRBN, ANAPC4, HNRNPH3, SNN, RBP7, EBF3, LRRC70, ZNF25, FAM204A, CD34,
ZNF182, UGP2, STX7, ZMYND11, RP4-798A17.5, UBA2, CCL14, ANXA1, RHOJ, POU2AF3, NHLRC3, RNF146, SLC29A1, GMFG, TDRD10, GCLC, IFNGR1, CCDC191, PRPF3, POU6F1, MT-ND3, VAMP4, DNAJC8, KLHDC1, NDFIP1,
AP1S2, PGRMC2, P2RY14, EFNA1, CHURC1, GIMAP2, CALB2, AP000445.1, HBP1, PON2, UPF3A, RRAGD, EBAG9, CDRT4, MFNG, WWP1, DACH1, PTGES3P2, BCL2L2, AMY2B, LUC7L3, RASSF3, C6orf141, SOX7, ZRSR2,
GDF10, METTL5, UPF3B, PLPP1, DTNBP1, SRSF11, NOVA1, VIP, SRSF5, MYL6, ANXA3, RP5-1052I5.2, HNRNPDL, H3-3A, CD46, TEK, SPARCL1, PCOLCE2, MORF4L1, CD58, PLAAT3, CLEC2B, CRTAP, CMPK1, BTC,
LEP, TFCP2, KLHL5, HSD17B13, RNF135, GOLGA8J, SYPL1, VWA5A, CTNNBL1, GLOD4, RP11-54D18.2, PLPBP, IRAG2, SLC24A3, DSC2, ADAM22, MGST2, VPS26A, RAB6B, FRG1, AKTIP, TBC1D15, HVCN1, RAB14, CASC3,
MFSD6, RP11-673C5.1, FAM13C, RWDD3, RBM3, LSM14A, GLCCI1, ALAD, RNF141, H2AZ2, ELMOD3, PTPN18, EFCAB14, COMMD7, CCDC121, CD300LG, CA4, TMEM273, PLEKHF2, CEBPG, ANKRD10, PRKAR2B, HEPN1, PPP2CB, NTAN1
